Organism: Homo sapiens
Source: GenCC gene-disease validity submissions

Genes (1):
- PRKAR1B (protein kinase cAMP-dependent type I regulatory subunit beta): strong (autosomal dominant, Labcorp Genetics (formerly Invitae)) PMID:33833410; strong (autosomal dominant, PanelApp Australia) PMID:25414040 PMID:33057194; supportive (autosomal dominant, Orphanet) PMID:33833410

Disease: Marbach-Schaaf neurodevelopmental syndrome
Identifier: MONDO:0859214
